ribosome assembly
Arabidopsis thaliana, Gene Ontology annotations

The aggregation, arrangement and bonding together of the mature ribosome and of its subunits.

Identifier: GO:0042255
Parent terms: is a membraneless organelle assembly; part of ribosome biogenesis
Child terms with annotated genes: ribosomal large subunit assembly (20); ribosomal small subunit assembly (14); cytosolic ribosome assembly (4); mitochondrial ribosome assembly (7)
Aspect: biological process
Evidence codes: IDA direct assay; IEA electronic annotation; IMP mutant phenotype

Genes annotated directly (5):
- AT2G17240 (arginine/serine-rich-like splicing factor): acts upstream of or within, IDA PMID:31937683
- AT1G25260 (Ribosomal protein L10 family protein): acts upstream of or within, IDA PMID:32744327
- AT4G15770 (RNA binding protein): involved in, IEA
- AT3G24506 (uncharacterized protein): acts upstream of or within, IDA PMID:31937683
- AT1G29430 (SAUR-like auxin-responsive protein family): acts upstream of or within, IMP PMID:30093526

Further genes annotated to more specific terms (35):
RPL5B, AT2G36160, AT1G67460, RH39, AT3G15460, eIF6A, AT1G67620, AT1G30960, AT3G10090, PWP2, P40, RPSAb, AT2G41670, rpl20, AT5G13830, AT1G43860, emb1688, AT3G22980, AT1G52930, AT4G40000, AT1G60770, AT1G67120, EMB3129, AT3G11510, eIF6B,
AT4G10650, ATL5, RPS28, AT5G03850, AT3G52580, AT3G23620, AT3G12930, AT2G40430, AT5G66470, AT5G38720
